negative regulation of beta-catenin-TCF complex assembly (GO:1904864)
Rattus norvegicus, miEAA, GO Annotations indirect mature

microRNAs (1):
- rno-miR-101a-3p
